# Gm16075

Organism: Mus musculus
Source: miEAA, NPInter mature

microRNAs (10):
mmu-miR-1192, mmu-miR-149-5p, mmu-miR-204-5p, mmu-miR-211-5p, mmu-miR-362-5p, mmu-miR-493-3p, mmu-miR-500-3p, mmu-miR-7061-3p, mmu-miR-7229-5p, mmu-miR-7670-3p
